Set: PSMB1
Species: Homo sapiens
Database: Harmonizome dataset Pathway Commons Protein-Protein Interactions
Description: proteasome (prosome, macropain) subunit, beta type, 1. The proteasome is a multicatalytic proteinase complex with a highly ordered ring-shaped 20S core structure. The core structure is composed of 4 rings of 28 non-identical subunits; 2 rings are composed of 7 alpha subunits and 2 rings are composed of 7 beta subunits. Proteasomes are distributed throughout eukaryotic cells at a high concentration and cleave peptides in an ATP/ubiquitin-dependent process in a non-lysosomal pathway. An essential function of a modified proteasome, the immunoproteasome, is the processing of class I MHC peptides. This gene encodes a member of the proteasome B-type family, also known as the T1B family, that is a 20S core beta subunit. This gene is tightly linked to the TBP (TATA-binding protein) gene in human and in mouse, and is transcribed in the opposite orientation in both species. [provided by RefSeq, Jul 2008] (NCBI Entrez Gene Database, 5689)
Link: http://www.ncbi.nlm.nih.gov/gene/5689
Set type: interacting protein
Association: protein-protein associations from low-throughput or high-throughput protein-protein interaction data
Measurement: association by data aggregation

Genes (1545):
AAK1, AARS1, AASS, ABCB7, ABCD3, ABCE1, ABCF1, ACACA, ACADM, ACAT1, ACLY, ACO2, ACOT13, ACOT8, ACOX1, ACP1, ACSM3, ACTA2, ACTB, ACTBL2, ACTC1, ACTL6A, ACTN1, ACTN4, ACTR2,
ACTR3, ACTR5, ACTR8, ADAMTSL4, ADRM1, AFDN, AGFG1, AGL, AGO1, AGO2, AHCY, AHNAK, AIFM1, AIMP1, AIMP2, AK2, AKAP8, AKAP8L, AKR1C1, AKR7A2, ALB, ALDH18A1, ALDH1B1, ALDH2, ALDH3A2,
ALDH9A1, ALDOA, ALDOC, ALYREF, AMER1, AMPD1, ANAPC1, ANAPC10, ANAPC11, ANAPC2, ANAPC4, ANAPC5, ANAPC7, ANGPT2, ANK2, ANKAR, ANKHD1, ANKRD17, ANP32A, ANP32B, ANXA1, ANXA2, ANXA4, ANXA7, AP2A1,
AP2A2, AP2B1, AP2M1, AP2S1, AP3M1, APC, APOBEC3B, APOBEC3C, APOE, APRT, ARAP1, ARCN1, ARF1, ARF4, ARF5, ARF6, ARFGEF2, ARG1, ARHGEF1, ARHGEF2, ARL1, ARL2, ARPC3, ARPC4, ASAH1,
ASPH, ASS1, ATAD3A, ATG3, ATG4B, ATG7, ATP1A1, ATP1A2, ATP2A2, ATP5F1A, ATP5F1B, ATP5F1C, ATP5ME, ATP5MF, ATP5MG, ATP5PO, ATP6V1B2, ATP6V1G2, ATXN2L, AURKA, AURKB, AXIN1, AZI2, BAG2, BAG3,
BAG4, BAG6, BCAP31, BCAS2, BCKDHA, BCL3, BCR, BLVRB, BMP2K, BOLA2, BPNT1, BRIX1, BROX, BTRC, BUB1B, BUB3, BYSL, BZW2, C18orf32, C1QBP, C8orf33, CAB39, CACYBP, CAD, CALB1,
CALCOCO2, CALM1, CALML5, CALR, CALU, CAMK1D, CAMK2D, CAMK2G, CAMKK2, CAND1, CANX, CAP1, CAPN1, CAPNS1, CAPRIN1, CAPZA1, CAPZB, CARM1, CASP4, CAT, CAVIN1, CBL, CBR3, CBS, CBX3,
CCAR1, CCN1, CCNA1, CCNA2, CCNE1, CCNE2, CCT2, CCT3, CCT4, CCT5, CCT6A, CCT7, CCT8, CD2AP, CDC16, CDC20, CDC23, CDC26, CDC27, CDC5L, CDIPT, CDK1, CDK2, CDK3, CDK4,
CDKN1B, CELF2, CEP290, CEPT1, CFL1, CFTR, CHCHD3, CHD4, CHLSN, CHMP2A, CHMP4B, CHTF18, CIAO1, CIRBP, CKAP4, CKAP5, CKB, CKM, CKMT1A, CKS1B, CLIC1, CLIC2, CLIC5, CLNS1A, CLTA,
CLTB, CLTC, CLTCL1, CNBP, CNN2, CNN3, CNOT1, CNTNAP2, COA6, COASY, COMT, COPA, COPB1, COPB2, COPE, COPG1, COPG2, CORO1B, CORO1C, COXFA4, CPLX1, CPNE1, CPSF1, CPSF6, CPSF7,
CRISPLD2, CRKL, CSE1L, CSNK1A1, CSNK1A1L, CSNK2A1, CSNK2B, CSTB, CTPS1, CTSA, CTSD, CTSH, CUL1, CUL3, CUL5, CYCS, CYP2C8, CYP4Z2P, DAB2, DAP3, DARS1, DAZAP1, DBN1, DCD, DCLRE1B,
DCP2, DDAH1, DDB1, DDB2, DDOST, DDR1, DDX1, DDX17, DDX18, DDX20, DDX21, DDX24, DDX27, DDX39B, DDX3X, DDX42, DDX47, DDX5, DDX52, DDX6, DECR1, DGAT2L7P, DHX15, DHX16, DHX30,
DHX57, DHX9, DIAPH1, DIMT1, DKC1, DLAT, DLD, DLST, DNAAF4, DNAJA1, DNAJA2, DNAJA3, DNAJB1, DNAJB6, DNAJC10, DNAJC13, DNAJC7, DNM1, DNM2, DNMT1, DOK1, DPM1, DPYSL2, DRC4, DRG1,
DSC1, DSC2, DSG1, DSP, DSTYK, DTD1, DUT, DYNC1H1, DYNC1I2, DYNC1LI1, DYNC1LI2, DYNLL1, EBNA1BP2, ECH1, ECPAS, EDC4, EEF1A1, EEF1A2, EEF1B2, EEF1D, EEF1G, EEF2, EFTUD2, EIF2S1, EIF2S3,
EIF3A, EIF3B, EIF3C, EIF3D, EIF3E, EIF3F, EIF3G, EIF3H, EIF3I, EIF3K, EIF3L, EIF4A1, EIF4A3, EIF4E, EIF4ENIF1, EIF4G1, EIF4G2, EIF4H, EIF5, EIF5A, EIF5A2, EIF5B, EIF6, ELAVL1, ELOB,
ELOC, ELP1, EMD, EME1, EMG1, ENO1, ENO2, ENO3, EP400, EPAS1, EPB41, EPDR1, EPN1, EPPK1, EPRS1, EPS15, EPS15L1, ERC2, ERCC1, ERCC3, ERCC4, ERLIN1, ERLIN2, ESD, ESYT1,
ESYT2, ETF1, ETFA, EWSR1, EXOC1, EXOC4, EXOSC1, EXOSC10, EXOSC2, EXOSC4, EXOSC6, EXOSC9, EZR, F7, FAM120A, FAM91A1, FANCD2, FANCG, FAR1, FARSB, FASN, FAU, FBL, FBXO2, FBXO22,
FBXO28, FBXW7, FBXW8, FDFT1, FEN1, FER, FERMT3, FH, FKBP10, FKBP4, FKBP8, FLCN, FLG2, FLII, FLNA, FLNB, FLNC, FLOT1, FLOT2, FN1, FNIP1, FSCN1, FTSJ1, FTSJ3, FUBP1,
FUBP3, FUS, FYCO1, FZR1, G3BP1, G6PD, GABARAP, GABARAPL1, GABARAPL2, GAK, GALE, GALK1, GANAB, GAPDH, GAR1, GART, GCDH, GCN1, GDI1, GDI2, GEMIN2, GEMIN4, GEMIN5, GEMIN6, GFAP,
GLA, GLI3, GLRX3, GLUD1, GMPPA, GMPS, GNAI1, GNAI3, GNB1, GNB1L, GNL3, GOLGA7, GOLGB1, GP1BB, GPC4, GPC6, GPRC5A, GRB10, GRB2, GRSF1, GRWD1, GSK3A, GSK3B, GSN, GSTK1,
GSTM1, GSTO1, GSTP1, GTF2B, GTF2I, GTF3C1, GTF3C2, GTF3C3, GTF3C4, GTPBP4, GUK1, GYG1, GYS1, H1-0, H1-10, H1-2, H1-4, H1-5, H2AC1, H2AC4, H2AZ2, H2BC11, H2BC12L, H2BC13, H2BC21,
H3-4, H4C6, HACD3, HACL2, HADHA, HADHB, HASPIN, HAT1, HAUS2, HBA2, HBE1, HBG1, HBG2, HBZ, HDAC1, HDAC2, HDAC6, HEATR1, HECW1, HECW2, HELLS, HIGD1A, HIP1, HIP1R, HIRIP3,
HK2, HLA-B, HMGA1, HMGB1, HMGB2, HNF4A, HNRNPA0, HNRNPA1, HNRNPA2B1, HNRNPA3, HNRNPAB, HNRNPC, HNRNPD, HNRNPDL, HNRNPF, HNRNPH1, HNRNPH2, HNRNPH3, HNRNPK, HNRNPL, HNRNPM, HNRNPR, HNRNPU, HNRNPUL1, HP1BP3,
HPRT1, HRNR, HSD17B10, HSD17B4, HSDL2, HSP90AA1, HSP90AA2P, HSP90AB1, HSP90B1, HSPA1B, HSPA1L, HSPA2, HSPA4, HSPA5, HSPA6, HSPA7, HSPA8, HSPA9, HSPB1, HSPD1, HSPE1, HSPG2, HSPH1, HUWE1, IARS1,
IDH3A, IDH3B, IDH3G, IDI1, IDS, IGF2BP1, IGF2BP2, IGF2BP3, IGF2R, IGHG1, IGHG2, IGHM, IGKV1-5, IKBKE, ILF2, ILF3, ILK, IMMT, IMPDH2, INO80, INO80B, INO80C, INO80D, INO80E, INPPL1,
INSIG2, IPO13, IPO4, IPO5, IPO7, IPO9, IQCB1, IQGAP1, IQGAP2, IQGAP3, IRAK1, IRS4, IST1, ITCH, ITGA11, ITGA4, ITGA5, ITGAV, ITGB1, ITSN2, JUP, KANK2, KARS1, KBTBD6, KCNH2,
KEAP1, KHSRP, KIDINS220, KIF2C, KLHL12, KPNA2, KPNA4, KPNB1, KRT1, KRT10, KRT13, KRT14, KRT15, KRT16, KRT17, KRT18, KRT19, KRT2, KRT24, KRT3, KRT31, KRT4, KRT5, KRT6A, KRT6B,
KRT6C, KRT7, KRT71, KRT75, KRT76, KRT77, KRT78, KRT8, KRT80, KRT82, KRT84, KRT9, KTN1, KYAT3, LAMB2, LARP1, LARP4B, LARS1, LASP1, LCP1, LDHA, LDHAL6A, LDHB, LETM2, LGALS1,
LGALS3BP, LGALS7B, LGMN, LIMA1, LLGL1, LMNA, LMNB1, LONP1, LOX, LPCAT2, LRBA, LRPPRC, LRRC59, LSM12, LSM2, LSM3, LTN1, LYAR, LYPLA1, LYPLA2, LYZ, MACF1, MACROD1, MACROH2A1, MAD2L1,
MAG, MAP1B, MAP3K11, MAP4, MAPK1, MAPK14, MAPK8, MAPKAP1, MAPRE1, MARK2, MARK3, MARK4, MARS1, MATR3, MAX, MBNL1, MCM2, MCM3, MCM4, MCM5, MCM6, MCM7, MCRS1, MDH1, MDH2,
MDN1, MELK, MEMO1, MIF, MLEC, MMS19, MOGS, MOV10, MPP1, MPP2, MRE11, MRPL13, MRPL16, MRPL19, MRPL43, MRPS22, MRPS23, MRPS28, MRPS34, MRPS6, MRTO4, MSH2, MSH3, MSH6, MSI2,
MSN, MSR1, MTHFD1, MTREX, MUS81, MVP, MYBBP1A, MYC, MYH10, MYH11, MYH9, MYL12B, MYL4, MYL6, MYO18A, MYO1C, MYO5C, MYO9A, MYO9B, NAA15, NAA38, NACA, NAP1L1, NAPA, NAPG,
NARS1, NAT10, NBR1, NCBP1, NCOA7, NDUFA2, NDUFA5, NDUFA8, NDUFA9, NDUFS1, NDUFS2, NDUFS3, NDUFV2, NECAP2, NEDD4, NEFM, NEK9, NFKB1, NFRKB, NHP2, NIF3L1, NIP7, NIPSNAP1, NIPSNAP2, NKRF,
NME1, NONO, NOP2, NOP56, NOP58, NOTCH2, NPM1, NQO1, NQO2, NSMAF, NSUN2, NTPCR, NUAK1, NUCLEOLIN, NUDC, NUDT1, NUDT16L1, NUDT21, NUDT3, NUMA1, NUMB, NUP133, NUP153, NUP155, NUP188,
NUP205, NUP210, NUP214, NUP88, NUP93, NXF1, OAT, OAZ1, OAZ2, OAZ3, OLA1, ONECUT1, OXCT1, P4HA1, PA2G4, PABPC1, PABPC4, PABPN1, PAFAH1B1, PAFAH1B2, PAFAH1B3, PAGR1, PAICS, PARP1, PASK,
PCBD1, PCBP1, PCBP2, PCK1, PCM1, PCMT1, PCNA, PCP4, PCP4L1, PDAP1, PDCD10, PDCD5, PDCD6, PDCD6IP, PDHA1, PDHB, PDIA3, PDIA4, PDIA6, PDLIM5, PDPK1, PDXK, PEA15, PEBP1, PELO,
PELP1, PES1, PFDN2, PFKL, PFKP, PFN1, PFN2, PGAM1, PGAM2, PGAM5, PGD, PGK1, PHB1, PHB2, PHF5A, PHGDH, PI4KA, PICALM, PIGK, PIK3R2, PIM1, PIN1, PIP, PKM, PKN1,
PKN2, PKP1, PLEC, PLK1, PLOD1, PLOD3, PLRG1, PLS3, PMVK, PNP, POF1B, POFUT2, POLD1, POLE, POLR1A, POLR1C, POLR2A, POLR2B, POLR2C, POMP, PPA1, PPIA, PPID, PPIH, PPIL1,
PPL, PPP1CA, PPP1CB, PPP1CC, PPP2CA, PPP2CB, PPP2R1A, PPP2R1B, PPP2R2B, PPP2R5A, PPP2R5B, PPP2R5C, PPP2R5D, PPP2R5E, PPP3R1, PPP4R3A, PPP6C, PPT1, PRDX1, PRDX2, PRDX3, PRDX4, PRDX6, PRH2, PRICKLE1,
PRKAA1, PRKAA2, PRKAB1, PRKAB2, PRKACA, PRKAG1, PRKAG2, PRKCA, PRKCB, PRKCD, PRKCI, PRKCSH, PRKCZ, PRKDC, PRKN, PRMT1, PRMT5, PRPF19, PRPF3, PRPF38B, PRPF39, PRPF4, PRPF6, PRPF8, PRPH,
PRPS2, PRRC2C, PSEN1, PSMA1, PSMA2, PSMA3, PSMA4, PSMA5, PSMA6, PSMA7, PSMA8, PSMB10, PSMB2, PSMB3, PSMB4, PSMB5, PSMB6, PSMB7, PSMB8, PSMB9, PSMC1, PSMC2, PSMC3, PSMC4, PSMC5,
PSMC6, PSMD1, PSMD10, PSMD11, PSMD12, PSMD13, PSMD14, PSMD2, PSMD3, PSMD4, PSMD5, PSMD6, PSMD7, PSMD8, PSMD9, PSME1, PSME2, PSME3, PSME4, PSMG1, PSMG2, PSMG3, PTBP1, PTGES2, PTGES3,
PTK2B, PTPN11, PTPN14, PTPN23, PUF60, PUM1, PWP1, PYCR1, PYCR2, PYCR3, QARS, QDPR, QKI, QPCT, RAB10, RAB11B, RAB14, RAB15, RAB1A, RAB33B, RAB35, RAB39A, RAB3C, RAB3GAP2, RAB5C,
RAB7A, RAC1, RAC2, RACK1, RAD23A, RAD23B, RAE1, RAF1, RALY, RAN, RANBP1, RANBP2, RANBP6, RANGAP1, RAP1B, RAP2B, RARS1, RAVER1, RBBP4, RBBP6, RBBP7, RBM12, RBM14, RBM28, RBM3,
RBM34, RBM39, RBM4, RBM8A, RBMX, RBMXL2, RBP4, RBX1, RCBTB1, RCC1, RCC2, RCN2, RDX, REL, RELA, RFC2, RFC3, RFC4, RFC5, RIOK3, RNF146, RNGTT, RNH1, RNMT, RO60,
RPA1, RPA2, RPF2, RPL10, RPL10A, RPL10L, RPL11, RPL12, RPL13, RPL13A, RPL14, RPL15, RPL17, RPL18, RPL18A, RPL19, RPL21, RPL22, RPL23, RPL23A, RPL24, RPL26, RPL26L1, RPL27, RPL27A,
RPL28, RPL29, RPL3, RPL30, RPL31, RPL32, RPL35, RPL35A, RPL36, RPL37A, RPL38, RPL4, RPL5, RPL6, RPL7, RPL7A, RPL7L1, RPL8, RPLP0, RPLP1, RPLP2, RPN1, RPN2, RPP30, RPP38,
RPS10, RPS11, RPS12, RPS13, RPS14, RPS15, RPS15A, RPS16, RPS17, RPS18, RPS19, RPS2, RPS20, RPS21, RPS23, RPS24, RPS25, RPS26, RPS27, RPS27A, RPS28, RPS29, RPS3, RPS3A, RPS4X,
RPS5, RPS6, RPS6KA1, RPS6KA3, RPS6KA4, RPS6KA6, RPS7, RPS8, RPS9, RPSA, RPTN, RRBP1, RRP1, RRS1, RSL1D1, RSU1, RTCB, RTRAF, RUVBL1, RUVBL2, S100A11, S100A16, S100A7, S100A8, S100A9,
SAMHD1, SAR1A, SAR1B, SARS1, SART3, SCAP, SCRIB, SDCBP, SDHA, SDHB, SEC13, SEC16A, SEC22B, SEC23A, SEC23B, SEC24A, SEC24B, SEC24C, SEC31A, SEC61A1, SEC61B, SEM1, SEPTIN11, SEPTIN2, SEPTIN7,
SEPTIN9, SERBP1, SERPINB13, SERPINB2, SERPINB3, SERPINB4, SERPINE1, SERPINH1, SET, SF1, SF3A1, SF3A3, SF3B1, SF3B2, SF3B3, SF3B4, SFN, SFPQ, SGPL1, SH3BGRL2, SHOC2, SIK2, SIK3, SIPA1, SKP1,
SKP2, SLC25A1, SLC25A11, SLC25A12, SLC25A13, SLC25A3, SLC25A5, SLC25A6, SLC2A1, SLC3A2, SLC5A3, SLIRP, SLIT2, SLK, SLX1B, SLX4, SLX4IP, SMAP2, SMARCA4, SMARCA5, SMARCB1, SMARCC1, SMC2, SMC4, SMCHD1,
SMN2, SMURF2, SNAP23, SNAP29, SNCA, SND1, SNRNP200, SNRNP70, SNRPA, SNRPA1, SNRPB, SNRPC, SNRPD1, SNRPD2, SNRPD3, SNRPE, SNRPF, SNRPG, SNU13, SNX3, SPATA24, SPR, SPTAN1, SPTBN1, SPTLC1,
SQOR, SQSTM1, SRI, SRM, SRP14, SRP9, SRPK1, SRRM2, SRRT, SRSF1, SRSF10, SRSF2, SRSF3, SRSF5, SRSF6, SRSF7, SRSF9, SSB, SSBP1, SSR4, SSRP1, ST13, STAT5B, STAU1, STBD1,
STIP1, STK10, STK3, STK4, STMN1, STOM, STON2, STRAP, STX4, STXBP1, STXBP3, SUB1, SUCLG1, SUFU, SUGT1, SUPT16H, SUPT5H, SURF4, SVOPL, SYK, SYN2, SYNCRIP, TAF1, TAF15, TAGLN2,
TALDO1, TANK, TARDBP, TARS1, TBC1D15, TBC1D2B, TBK1, TBKBP1, TCERG1, TCP1, TEFM, TENM3, TEX10, TF, TFAM, TFG, TFPT, TFRC, TGM1, TGM2, TGM3, THBS1, THOC2, THOC6, TIA1,
TIAL1, TIMM17B, TIMM50, TK1, TKT, TLN1, TMED10, TMED2, TMED9, TMEM160, TMPO, TNFRSF14, TNIK, TNK1, TNK2, TNKS, TNKS2, TNPO1, TNRC6B, TOMM34, TOP1, TOP2A, TP53BP1, TPI1, TPM3,
TPR, TRA2A, TRAP1, TRAPPC3, TRIM21, TRIM28, TRMT1L, TRRAP, TSC22D1, TSR1, TSR2, TTC27, TTC9C, TTLL12, TUBA1A, TUBA1B, TUBA1C, TUBA4A, TUBA4B, TUBB, TUBB1, TUBB2A, TUBB3, TUBB4B, TUBB6,
TUBB8, TUBG1, TUBGCP2, TUFM, TWF2, TXN, TYMS, U2AF1, U2AF2, U2SURP, UBA52, UBAP2L, UBB, UBC, UBE2A, UBE2C, UBE2D1, UBE2E1, UBE2K, UBE2L3, UBE2M, UBE2N, UBE2NL, UBE2V1, UBE3B,
UBE3C, UBE4B, UBL5, UBR2, UBR4, UCHL1, UCHL5, UCK2, UFM1, ULK3, UNC80, UPF1, UQCRC2, USP14, USP15, USP39, UTP18, VAMP2, VAMP8, VAPA, VARS1, VASP, VCAM1, VCL, VCP,
VDAC1, VDAC2, VHL, VIM, VPS26A, VPS28, VPS35, VTA1, VTN, WBP2, WDFY3, WDR11, WDR36, WDR45B, WDR77, WRAP73, XPO1, XPO5, XPOT, XRCC5, XRCC6, XRN1, XRN2, YAE1, YARS1,
YBEY, YBX1, YBX3, YES1, YTHDC2, YTHDF2, YWHAB, YWHAE, YWHAG, YWHAH, YWHAQ, YWHAZ, YY1, ZC3H4, ZC3HAV1L, ZNF121, ZNF281, ZNF510, ZW10, ZYX
